Organism: Homo sapiens
Source: Harmonizome dataset GO Biological Process Annotations 2015
Set type: biological process

Genes (6):
PXYLP1, CYTL1, CSGALNACT2, B3GAT3, CSGALNACT1, IGF1

Gene list: chondroitin sulfate proteoglycan biosynthetic process
The chemical reactions and pathways resulting in the formation of chondroitin sulfate proteoglycan, any glycoprotein whose glycosaminoglycan units are chondroitin sulfate. Chondroitin sulfates are a group of 10-60 kDa glycosaminoglycans, widely distributed in cartilage and other mammalian connective tissues; the repeat units consist of beta-(1,4)-linked D-glucuronyl beta-(1,3)-N-acetyl-D-galactosamine sulfate. (Gene Ontology, GO_0050650)
Link: http://amigo.geneontology.org/amigo/term/GO:0050650
